Organism: Homo sapiens
Source: Harmonizome dataset GO Biological Process Annotations 2023
Set type: biological process
Association: gene-biological process associations from curated gene annotations
Measurement: association by literature curation

Genes (46):
NDEL1, KIF18B, INO80, KLHDC8B, CTDP1, SMC4, ESPL1, EPS8, CENPI, KIFC1, TUBG2, KIF25, UBE2C, CHMP4A, ZWINT, ZW10, KNTC1, UBE2S, KNSTRN, KIF3B, SMC1A, NUP62, DSN1, CDCA8, SPAST,
CHMP2A, NSL1, ZNF207, RAN, PLK1, SGO1, NDE1, CHMP7, SPAG5, KLHL22, KIF18A, NCAPG2, CLASP2, WAPL, MIS12, NDC80, PPP2R2D, CENPK, CLASP1, TUBG1, NUSAP1

Gene list: mitotic nuclear division
A cell cycle process comprising the steps by which the nucleus of a eukaryotic cell divides; the process involves condensation of chromosomal DNA into a highly compacted form. Canonically, mitosis produces two daughter nuclei whose chromosome complement is identical to that of the mother cell. (Gene Ontology, GO_0007067)
Link: http://amigo.geneontology.org/amigo/term/GO_0140014
